Polr2b (polymerase (RNA) II (DNA directed) polypeptide B)
Mus musculus, RegNetwork

Targets (156):
Hnrnpa2b1, Hnrnpa0, Adcy1, Gtf2h3, Ercc3, Polr3a, Taf1, Pklr, Ercc6, Cpsf1, Nphp4, Abce1, Prpf8, Nme1, Entpd8, Eloa, Lsm2, Cstf2, Polr1c, Ctps1, Clp1, Cstf3, Drosha, Snrpd3, Hnrnpf,
Sf3b6, Gtf2f2, Snrpg, C80913, Hnrnpu, Cse1l, Polr2f, Zfp275, Ncbp1, Supt5, Xab2, Polr2e, Adcy7, Gucy2e, Ncbp2, Adcy10, Pcbp2, Adcy4, Esrrb, Mocs1, Polr2j, Gtf2a1, Polr2l, Snrnp200, Prpf6,
Npr1, Adcy5, Prpf4, Ell, Nfe2, Npr2, Snrnp40, Rrn3, Gch1, Rngtt, Itpa, Taf6, U2af2, Tbp, Nme7, Cdc40, Snrpf, Ccnb1ip1, Sf3b3, Entpd3, Dhx9, Gtf2e1, Tfcp2l1, Nudt2, Sf3b5,
Nelfe, Mnat1, Supt4a, Srsf1, Dhx38, Ccnt1, Dgcr8, Gucy2f, Entpd1, Gucy1b2, Srsf9, Adcy9, Ccar1, Gucy1b1, Sf3b4, Hnrnpul1, Polr2h, Nelfb, Nme6, Gucy2d, Rnmt, Cpsf3, Pkm, Srsf11, Adcy3,
Polr2k, Sf3b2, Sf3a3, Taf9, Gucy1a2, Tcea1, Actl6a, Ercc5, Nme3, Polr2i, Cpsf7, Ctdp1, Eftud2, Upf3b, Uba2, Aire, Ak3, Gucy2c, Ercc2, Sugp1, Nme4, Nme5, Sf3a1, Gtf2f1, Taf4,
Elob, Cdk7, Nme2, Gucy1a1, Polr2g, Smc1a, Ntpcr, Entpd2, Cpsf2, Ewsr1, Adcy8, Polr2d, Eloc, Srsf6, Rbm5, Pnpt1, Dhx15, Snrpa1, U2af1, Gtf2h4, Ercc8, Adcy2, Snrpd1, Ctps2, Mettl3,
Pcbp1, Ccnh, Sf3b1, Adcy6, Snrnp70, Gtf2b
